GO term: dimethyl selenide methyltransferase activity
Species: Sus scrofa
Database: Gene Ontology annotations
Description: Catalysis of the reaction: S-adenosyl-L-methionine + dimethyl selenide = S-adenosyl-L-homocysteine + trimethylselenonium.
Identifier: GO:0098615
Parent terms: is a methyltransferase activity
Aspect: molecular function
Evidence codes: IEA electronic annotation

Genes annotated directly (1):
- INMT (indolethylamine N-methyltransferase): enables, IEA
